Plasmodium falciparum THTN/Thailand: curated Gene Ontology annotations
Source: UniProt-GOA
Evidence codes: ISS sequence or structural similarity

plasma membrane (cellular component, GO:0005886)
- MSP2 (Merozoite surface protein 2): located in, ISS
